Organism: Xenopus tropicalis
Source: Alliance of Genome Resources disease annotations
Evidence codes: IEA electronic annotation

Associated genes (1):
- ceacam8l (carcinoembryonic antigen-related cell adhesion molecule 8-like): implicated via orthology, IEA based on CEACAM16 (Hsa)

Disease: autosomal recessive nonsyndromic deafness 113
An autosomal recessive nonsyndromic deafness characterized by postlingual progressive hearing impairment that has material basis in homozygous or compound heterozygous mutation in the CEACAM16 gene on chromosome 19q13.
Identifier: DOID:0111636
Synonyms: autosomal recessive deafness 113; DFNB113; Hhearing loss, autosomal recessive 113
Parent terms: is a autosomal recessive nonsyndromic deafness
